Organism: Homo sapiens
Source: Enrichr library Azimuth 2023
Set type: marker genes of a cell type
Resource: https://azimuth.hubmapconsortium.org/

Genes (9):
SORBS1 CAV2 ACACB TRHDE KCNIP2-AS1 PLIN1 G0S2 GPAM HOOK2

Gene set: Adipose-L2-hAd3
